Organism: Canis lupus familiaris
Source: Gene Ontology annotations
Aspect: biological process
Evidence codes: IEA electronic annotation

Genes annotated directly (1):
- HSD17B4 (hydroxysteroid 17-beta dehydrogenase 4): involved in, IEA

Further genes annotated to more specific terms (1):
ABCD1

GO term: very long-chain fatty-acyl-CoA metabolic process
The chemical reactions and pathways involving very long-chain fatty-acyl-CoAs, any derivative of coenzyme A in which the sulfhydryl group is in a thioester linkage with a very long-chain fatty-acyl group. A very long-chain fatty acid has an aliphatic tail containing more than 22 carbons.
Identifier: GO:0036111
Synonyms: very long-chain fatty acyl CoA metabolic process; very long-chain fatty acyl-CoA metabolism
Parent terms: is a fatty-acyl-CoA metabolic process
Child terms with annotated genes: very long-chain fatty-acyl-CoA catabolic process (1)
